Gene list: posterior triangular nucleus
Species: Mus musculus
Database: Enrichr library Allen Brain Atlas
Set type: genes expressed above or below the brain average in a brain structure
Resource: http://www.brain-map.org/

Up-regulated or higher (301):
Abhd12b Actl9 Adamdec1 Adamts15 Adamts19 Adarb1 Adarb2 Adgra1 Adgrf5 Adra2b Adrb1 Afap1 Agfg1 Agr2 Amn Amotl1 Angptl2 Ankrd33 Ankrd34c Apbb1ip Arhgef2 Arid5a Arl5b Arl5c Atg4a
Atp11c Atpaf1 Atxn1 Avpi1 Bcl7c Blnk Bok Bpifa1 Bpifb3 C10ORF128 C16ORF70 C17ORF85 C1ORF68 C1ql2 C4ORF51 C5ORF51 Cacna1c Cacna1g Cacnb2 Cacng5 Cavin4 Ccdc136 Ccdc70 Cd8b1 Cd93
Cdc25c Cdyl Cenpp Chdh Chfr Chml Chrna4 Chrnb2 Chrne Chst11 Chst2 Chst3 Cldn8 Clec14a Clmn Cnksr3 Cog8 Creg1 Cst8 Ctif Ctnnal1 Ctnnd1 CXORF65 CYP2C9 Dagla
Dbf4 Dclk2 Ddx4 Cit Dhx33 Dnai1 Dusp12 Elmo1 Eml1 Eml3 Endou Entrep1 Hlf Ero1b F13b Fam20c Far2 Fbxo17 Fcer1a Fgd3 Fmo2 Foxh1 Fryl Fzd1 Gabra4
Gabrd Galk2 Galnt17 Gbp6 Rgs16 Gdpd5 Ghdc Gja4 Gjc1 Gpr12 Gpr4 Grid2ip Grm1 Gss Gtf2h4 Gtf2ird1 Hepacam Hes3 Hexim1 Ift57 Il13 Il1rap Inpp5a Irag1 Irak1bp1
Kcna4 Kcnc2 Kcnj9 KIAA1804 Kitl Klhl25 Kntc1 Krt15 Krt26 Lama1 Lcn6 Lcp2 Lef1 LHFP Lhfpl4 Lrrtm1 Lrtm2 Gckr Mical2 Morn5 Mrps28 Msh5 Myo1b Necab1 Nell1
Nfam1 Nfe2l3 Nkd1 Nme4 Nsmce2 Nsun5 Nt5dc3 Ntng1 Nup37 Opn3 OR1I1 Or2c1 Or4k2 Osbpl3 Otop3 Pabir2 Pakap Pappa2 Pcp4 Pdp1 Pemt Pgm3 Phactr4 Pias2 Pkd1l1
Pkdrej Pkp2 Plcb4 Plch2 Plekhg1 Plekhg4 Pllp Pnma5 Pou4f3 Ppard Ppp1r27 Ppp2r5d Prdm6 Prkcd Prkch Prkd2 Prkg2 Ptger3 Ptpn3 Ptpn4 Rab37 Ramp3 Rasa4 Rasgrp4 Rcn3
Rcsd1 Reep2 Reep4 Rgp1 Rgs19 Rgs8 Rhbdl2 Rhobtb3 Rhou Rims3 Rnf111 Rnf138 Rora Rreb1 Rsrc1 Sack1g Samd5 Sash1 Scand1 Scube2 Sdk2 Sema5b Sema6a Septin10 Serpine1
Sfrp2 Sftpd Sh3d19 Shank3 Shc1 Shc3 Shisa6 Shisa9 Shisal1 Sin3a Slc12a8 Slc22a2 Slc23a2 Slc25a26 Slc29a1 SLC35E2B SLCO1B3 Slfnl1 Slitrk6 Snx24 Socs6 Sorbs1 Spats1 Spock3 Sptlc2
Srgap1 Stag3 Stmn4 Stoml3 Surf6 Syde1 Synj2 Syt9 Sytl3 Tafa4 Tanc1 Tbc1d22a Tbck Tcf7l1 Tcf7l2 Tdp1 Tiam1 Tlcd4 Tmc5 Tmem131 Tmem150b Tmem163 Tnnt1 Tpx2 Trpm2
Tshb Tsks Tspan14 Tspan9 Ttc19 Tubb1 Txk Ugt2a1 Upk2 Utp11 Vangl1 Vash2 Vav3 Wfdc1 Wnk2 Wnt5b Xylt2 Ywhae Ywhah Ywhaq Zdhhc22 Zfp804a Zic5 Zmat4 Zpbp
Sp2

Down-regulated or lower (300):
Abt1, Accs, Adgra3, Adgrd1, Adra1a, Adra2c, Agmo, Akr1b1, Aldh1b1, Aldh4a1, Alkbh1, Alpk2, Aox1, Apol8, Asb14, Asf1a, Aste1, Atad2, Atf3, Atg12, Avl9, B3galt1, B3gat2, Boc, Brip1,
Brpf3, Bsdc1, C10ORF71, C10ORF82, C12ORF60, C15ORF27, C16ORF54, C17ORF74, C1ORF21, C8ORF74, C9ORF64, Catsper3, Ccdc138, Ccdc83, Ccrl2, Cd53, Cdc42bpg, Cdc73, Cdh23, Ceacam20, Cetn3, Cfap68, Cfi, Chd1l, Chmp2b,
Cimap1c, Cnrip1, Cntf, Cntn5, Colec11, Crybg2, CSHL1, Ctdp1, Ctdspl, CTRB2, Cxcl10, Cyb5rl, Cyp24a1, Cyp2u1, CYP3A7, Dbt, Ddah2, Dennd3, Dip2c, Dlgap5, Dmbx1, Dnajc9, Dpp3, Dppa2, Ebpl,
Eid2b, Eml5, Ephx1, Ern1, Esr2, Exoc5, Fancg, Fbxl13, Fcrla, Fdft1, Fgf6, Fosl1, Frmpd2, Galnt1, Galnt2, Gbp7, Gca, Gimap4, Gipc2, Gml, Gna13, Gpr45, Gpr87, Gpx1, Greb1l,
Grem1, Grpel2, H13, H1f3, H2ac15, Hipk3, HIST1H2BI, Hoxb6, Hoxc9, Hpcal1, Hsd17b14, Hsf2, Hspb8, Hyls1, Ifit1, Ifne, Iqck, Katnal2, Kbtbd12, Kdm5d, Kl, Klhdc8b, Klhl34, Lair1, Lctl,
Leo1, Lin9, Liph, LOC100132146, Lrrc14b, Lrrc58, Lrrc8d, Lsm10, Ltc4s, Ly86, Lypd4, Map3k8, Mesd, Mettl9, Mfsd12, Micos10, Mier2, Mmp11, Mgat2, Mrps23, Mtm1, Mycbp, Myl1, Myof, Naalad2,
Neurl1a, Nfil3, Nlrc3, Npr3, Npy2r, Nras, Nsdhl, Nubp2, Nup93, Nynrin, Omd, Or4m1, Or6b1, OR7A17, Or9q1, P2ry10, Pacrgl, Pak6, Pals1, Panx1, Parn, Pcdhb2, Pcgf5, Pde6b, Pdik1l,
Pex11b, Pfdn4, Pfkfb3, Pigf, Phf6, Pigc, Pigp, Pik3ip1, Pilrb1, Pkd1l2, Plaat5, Pmepa1, Rbp7, Ppih, Prdm9, Prelid2, Prkar2a, Prkx, Prss58, Psmd8, Ptgr1, Pudp, Qtgal, Rab5c, Rabgap1,
Ralgps1, Ramp2, Raver1, Rbpms2, Rcor2, Rev3l, Rhof, Rhpn1, Riok1, Ripk2, Ripk3, Rnf135, Rnf186, Rnf41, Rpl12, Rpl35, Rps10, Rps17, Rps6ka2, Rrm2b, RSPH3, Rsu1, Scamp4, Scml4, Senp1,
Sgpl1, Sgsm2, Sh2d1a, Slc10a5, Rfc1, Slc24a4, Slc35d1, Sat2, Slc39a9, Slc47a1, Smyd3, Snrpd2, Socs3, Spef1, Spef2, Srms, Ssbp3, Stard3nl, Stk4, Suox, Surf4, Susd3, Syce3, Sync, Tada2a,
Taf11, Taok2, Tapbpl, Tas2r138, Tas2r146-ps1, Tbc1d19, Tbc1d2b, Tex22, Thumpd2, Tigd2, Tinagl1, Tk2, Tlr9, Tmed3, Tmem121, Tmem181a, Tmem190, Tor1a, Trarg1, Trim8, Trp53i13, Tspyl5, Ttc24, Ttll3, Twsg1,
Ube2l6, Ube2q2, Ube2t, Utp25, Utrn, Vangl2, Vkorc1, Wbp2nl, Wdr12, Wdr81, Wwp2, Xbp1, Xpr1, Xrcc4, Xrn1, Ybx1, Zbbx, Zfc3h1, Zfp474, Zfp518a, Zfp593, Zfp879, Zmat2, ZNF799, Zswim3
